Transcription factor: FOXA3 (forkhead box A3)
Species: Homo sapiens
Database: ChEA3 tissue library, osteoblast
Content: genes co-expressed with the factor in samples of this tissue

Co-expressed genes (300):
TUBB4A, DEFA9P, GFRA3, OR7E11P, PKM, CCL8, MRPL49, UBB, EIF4A1P10, EFNA1, IL1A, ACOD1, JUP, CSTF1, NKX2-6, DENND1C, GOT2, HID1, HACL1, PLS1, FMNL1, EEF1A1, NIPSNAP1, DEFA8P, GAPDH,
PDE2A, RPS6KA1, EIF4A1P2, RASSF10, RPS17P11, NELFE, XXBAC-BPG181B23.6, CKMT1A, AIF1L, ADSL, UGT3A2, EIF4A1, GART, CPNE1, CHRM4, F11R, VPS33A, MCRS1, CASR, NPFFR2, EIF3D, DDX28, CCL4, KCTD14, TMEM215,
DCTN2, NLRP3, PSMD13, ERAL1, QARS, PSME1, INPP5D, XRCC6, SLC38A3, TP53, GABRD, MACROH2A1, KYAT1, RUVBL2, FAM163A, GPN1, RP11-544M22.13, AC243790.1, RP11-736N17.11, RSAD2, DRD2, DEFA11P, UNG, UQCRC1, CYP2S1,
HCK, PSMD3, GTF3C5, MLH1, USP18, NPRL2, MRPL38, LARGE2, EFTUD2, HSD17B8, TUFM, PPP1CA, MCM2, RPA1, MERTK, NUP93, MRPS27, AHCY, GCK, NIF3L1, NUP88, SLFN13, IMPDH2, IL20, TRAP1,
CADM4, RP5-961K14.1, ELAC2, ANAPC7, MICB, RPS3A, STOX1, UBD, CAPSL, APEH, GATB, LPAR3, GRHL3, PPY, ARAP2, RTCB, GPS1, JMJD7, MX1, CDK4, USP39, PADI3, DDX56, C1QL4, ST8SIA6,
EEF1G, CCT4, TBL3, FDFT1, UCP2, PPIA, EEFSEC, DIABLO, USP44, ATG7, SPINT1, MRPS2, FTLP12, PRKCQ, SINHCAF, ETV4, ABI3, CAPG, UTP4, SLC25A3, DRG2, OAS2, PIM2, NUP85, RP11-5P18.10,
SENP3, FKBP4, SNX5P1, EMID1, NELFCD, RUVBL1, TNIP1, UQCRC2, CPVL, DMBT1, RP11-208G20.2, RBPMS2, SLC37A4, HDAC3, MTMR8, POC1A, CLPSL2, PRIM2, DERL3, HES7, GSS, SNX17, WRAP53, NDUFV1, DRG1,
TMCC3, INPP5J, GEMIN4, KCNAB3, MTCH1, TRIM21, FANCG, RPL7A, RFC5, DLST, PCIF1, FIBP, UCP1, RASGEF1C, HADH, RAE1, TEX10, LCE1F, RPUSD2, COPS6, METTL2A, WDR54, UBA2, ILF2, ATPAF2,
SMARCB1, EXOSC2, CCT7, POLD2, TFIP11, ANKK1, RPA2, POLE3, IP6K1, PHB2, PRPF6, SHMT1, IFIT1, NEK2P2, OAS1, RP11-529H20.3, KLHDC3, ERCC3, EHD4, MCM5, CXCL5, XAB2, SCN4B, YJU2, APEX2,
HADHA, MED27, VPS72, MICU1, CLPB, ACAD9, ARRB2, NIP7, ILRUN, STX5, SNRNP40, MYRF, DHFRP1, NOD2, PRMT5, CCL2, ZCCHC12, ZYG11A, POLR2C, GRK6, TK1, EIF4A3, SMPDL3B, EED, GFM2,
THOC3, SF3A3, EBI3, ALDH16A1, RPS3AP5, HASPIN, RPS3, PTMA, NUP210, NRGN, COG4, CIAPIN1, SAP30BP, THEM6, CLDN5, MTHFD1, FKBPL, AGBL5, SLC25A5, UBL7, SUCLG1, CWF19L1, ATP6V0D1, TNFRSF8, SHKBP1,
BAG6, CMTR1, TUBB4B, TSPAN6, CCNB1, CCT2, PUDP, GLOD4, ARRB1, OSER1, CDT1, SUV39H1, RPS6, HPCA, C14orf119, DHRS13, TUBA1B, SNX11, PRMT1, FOXE1, XRCC3, XRCC5, PML, USP11, MRPL58
